# Rheumatoid arthritis and other inflammatory polyarthropathies

Organism: Homo sapiens
Source: Enrichr library PheWeb 2019
Set type: genes mapped to variants associated with a trait
Resource: http://pheweb.sph.umich.edu/

Genes (32):
ABHD5, CAMK1D, HLA-DQA1, MITF, CCDC190, SLC37A3, LRRTM4, PRTG, MIPEP, DCP1B, BTNL2, NTF3, NAALADL2, RIMS3, PTPRU, HLA-DRB5, TM4SF1, SPIN1, TENM4, SESN3, APCDD1, CXXC4, KALRN, RP11-65D24.2, BANF2,
SUPT3H, HLA-DRA, HLA-DQA2, SLC24A2, HLA-DRB1, NEGR1, ARL4C
